Organism: Homo sapiens
Source: Probes & Drugs

Targets (4):
- BRD9 (bromodomain containing 9): cellular pActivity 6.25
- ELOB (elongin B): cellular pActivity 7.12
- ELOC (elongin C): cellular pActivity 7.12
- VHL (von Hippel-Lindau tumor suppressor): cellular pActivity 7.12

Compound: PD143206
